Gene list: PMC7892974-Table 10.XLSX-Down Methaylation F-AF Vs L-AF-Unnamed 7
Species: Homo sapiens
Database: Enrichr library Rummagene signatures
Study: PMC7892974
Set type: gene sets mined from supplementary tables of open-access papers
Resource: https://rummagene.com/

Labelled down (82):
ABI3BP, ADAM28, ADAMTSL1, ADAMTSL3, ADGRB1, AGTPBP1, AGTR1, ALPK3, ANKRD6, ATP8B1, CCDC141, CDHR3, CNTNAP2, COL4A5, COL6A6, COMP, CREB3L1, CST3, CTDP1, CXADR, CYP3A5, DCBLD2, DLG2, DMD, DNAH12,
DRAM1, DSP, DTNA, ERC1, EZR, FBN1, FGD4, FHL2, FLNA, FNDC1, FOXJ1, FREM3, GALNT3, GLIS1, GLT1D1, HPGD, LPCAT1, LPIN1, LRP4, MAP1B, MAP3K21, MAPK11, MFAP5, MMP23B, MTARC1,
MUC13, MYH11, MYLK, NAALADL2, NARF, NBEA, NHS, NHSL1, ODAD2, PDGFRA, PDLIM3, PIGR, PODN, POSTN, PP2D1, PRUNE2, PSTK, PTN, PTPRK, RAB36, RASSF6, RYR2, SCEL, SHANK2, SHROOM3,
SPEF2, THBS2, TRPM6, TTC6, UNC13B, VCAN, VIPR1
